Transcription factor: HNF4G (hepatocyte nuclear factor 4 gamma)
Species: Homo sapiens
Database: ChEA3, ARCHS4 co-expression library
Content: the 300 genes whose expression follows the factor's most closely across public RNA-seq samples

Co-expressed genes (300):
SI, MEP1B, MEP1A, ENPEP, MYO1A, ACE2, SLC5A1, CDHR2, FABP2, SLC6A19, TMIGD1, CLCA1, SLC10A2, CPO, MOGAT2, MTTP, FABP6, XPNPEP2, TM4SF20, ALDOB, GBA3, CDHR5, MUC17, BTNL3, SLC7A9,
PLS1, DEFA6, APOBEC1, BTNL8, ADGRG7, DPEP1, GUCY2C, PRAP1, ACE, RBP2, CHP2, ANPEP, SLC15A1, GUCA2A, MISP, CLRN3, MGAM, CES2, ITLN2, NAALADL1, MUC13, KRT20, ADAMDEC1, PRR15L, AMN,
PHGR1, CDH17, GPA33, SLC39A5, SLC23A1, TM6SF2, MALRD1, EPS8L3, CREB3L3, VIL1, SELENOP, SPINK4, NLRP6, ACSL5, TMEM253, TSPAN8, CDX1, LGALS4, DGAT1, LRRC66, HHLA2, ISX, SLC5A12, SLC13A2, LRRC19,
TUBAL3, GNA11, DHRS11, MUC3A, GUCA2B, KCNJ13, BAIAP2L2, NHERF4, DEFA5, APOA4, PPP1R14D, SLC5A9, ZG16, NR1I2, PTPRH, KHK, REG4, PLB1, ENTPD8, PLA2G2A, PBLD, HEPH, MAOA, CLDN15, ERICH4,
PLCB3, CYP4F12, CYP2C18, CYP4F2, CUBN, REG3A, AOC1, SDCBP2, USH1C, HNF4A, DMBT1, HKDC1, SLC13A1, TRIM15, C3orf85, OLFM4, MS4A10, EPCAM, FABP1, ALPI, CCL25, ST6GALNAC1, TMEM45B, TDP2, MALL,
PCK2, SLC9A3, GDA, OAT, MYO15B, SLC1A1, CLDN7, ABCG2, AKR7A3, SLC28A1, MTMR11, MYO1D, DPP4, CYP2J2, SOWAHA, FAM3B, HSD11B2, CDX2, MYH14, UGT2B17, SMPD3, GSTA1, ANO9, FUT3, SLC3A1,
MYO7B, B3GALT5, POF1B, SULT1A2, ENPP7, CDC42EP5, GIPC2, OTC, SLC17A4, TFF3, IL22RA1, GCNT3, CAPN5, HSD17B11, SLC46A3, BCL2L15, GPR160, DQX1, CCL15-CCL14, ST14, UNC5CL, CYBRD1, SMIM24, ATP8B1, PCK1,
CGN, ADTRP, ANKS4B, SLC44A4, SLC51B, GATA5, IHH, MYRFL, ENTPD5, FAM3D, MUC2, KLF5, PLEKHG6, TMEM54, TMEM82, NR1H4, PRR15, DDC, FCGBP, URAD, MYO5B, B3GNT3, MGAT4B, GBP3, SLC26A3,
TJP3, ACOX1, GGT6, EPB41L4B, ARHGEF16, NBL1, CYP3A4, TBX10, ERBB3, RETSAT, TINAG, TKFC, SEMA4G, SLC28A2, ACADS, EPS8L2, AADAC, CMBL, SLC6A4, VDR, SLC6A20, ESRRA, TMEM236, CD2AP, CBR1,
PIGR, ATP1A1, GMDS, LGALS2, SULT1A4, CALML4, SACK1E, PRSS8, VILL, KCNK5, ABO, CNDP2, EPHX2, ACY1, REEP6, PYY, REG1A, REG1B, NEURL1B, MS4A8, TCN2, NOS2, IGHA2, MGAT4A, TRIM31,
PEPD, TREH, LCT, CLDN3, SLC36A1, TPRN, CCDC68, AGR2, SLC34A3, SCIN, SUCLG2, ZBTB7B, SLC51A, VNN1, CBLC, CRYL1, CORO2A, TMEM238L, JCHAIN, MME, LRRC31, RBM47, G6PC1, PLA2G12B, SULT1B1,
A1CF, TMEM92, APOB, SEC16B, ITLN1, TMC4, TTC38, RNF128, STAP2, VIPR1, RAB17, HPGD, SLC67A1, CASP5, PHLPP2, SLC7A7, CLIC5, AGPAT2, SOWAHB, SMPDL3A, TMEM176A, TST, TMEM37, AGR3, GSDMB
